Disease: galactosemia 4
Species: Homo sapiens
Database: Rat Genome Database disease ontology annotations
Description: A galactosemia characterized by persistent congenital galactosemia due to deficiency of the enzyme galactose mutarotase that has material basis in homozygous or compound heterozygous mutation in the GALM gene on chromosome 2p22.
Identifier: DOID:0060969
Synonyms: GALAC4; galactosemia IV; galactosemia type 4; galactose mutarotase deficiency; GALM deficiency; GALM-RELATED CONDITION
Parent terms: is a galactosemia
Evidence codes: IAGP association of genotype and phenotype

Genes annotated directly (1):
- GALM (galactose mutarotase): IAGP from ClinVar; IAGP from OMIM; IAGP from ClinVar PMID:25741868; 1 more
